# stereocilium membrane

Organism: Xenopus tropicalis
Source: Gene Ontology annotations
Aspect: cellular component
Evidence codes: IEA electronic annotation

The portion of the plasma membrane surrounding a stereocilium.

Genes annotated directly: located in, IEA (4):
- ush2a (usherin)
- adgrv1 (adhesion G protein-coupled receptor V1)
- ripor2 (RHO family interacting cell polarization regulator 2)
- myo1c (myosin IC)

Identifier: GO:0060171
Parent terms: is a neuron projection membrane; part of stereocilium
